Organism: Rattus norvegicus
Source: miRDB v6.0
Method: targets predicted by MirTarget, scored from 50 to 100; a score above 80 is most likely real

Predicted targets, score 80 to 90 (54):
- Zmym4 (zinc finger MYM-type containing 4)
- Lix1l (limb and CNS expressed 1 like)
- Polr1f (RNA polymerase I subunit F)
- Stam (signal transducing adaptor molecule)
- Rwdd4 (RWD domain containing 4)
- Kif16b (kinesin family member 16B)
- Gpr88 (G-protein coupled receptor 88)
- Apaf1 (apoptotic peptidase activating factor 1)
- Fcho2 (FCH and mu domain containing endocytic adaptor 2)
- Rbbp8 (RB binding protein 8, endonuclease)
- Hacl1 (2-hydroxyacyl-CoA lyase 1)
- Nln (neurolysin)
- Tm6sf1 (transmembrane 6 superfamily member 1)
- Mei4 (meiotic double-stranded break formation protein 4)
- Rp2 (RP2 activator of ARL3 GTPase)
- Pdzd8 (PDZ domain containing 8)
- Ranbp10 (RAN binding protein 10)
- Yeats4 (YEATS domain containing 4)
- Kmt5b (lysine methyltransferase 5B)
- Mblac2 (metallo-beta-lactamase domain containing 2)
- Eif2a (eukaryotic translation initiation factor 2A)
- Elovl2 (ELOVL fatty acid elongase 2)
- Cyp4f4 (cytochrome P450, family 4, subfamily f, polypeptide 4)
- Sh3bgrl (SH3 domain binding glutamate rich protein like)
- Calcr (calcitonin receptor)
- Rmp24 (ribonuclease MRP subunit p24)
- Abr (ABR activator of RhoGEF and GTPase)
- Tlnrd1 (talin rod domain containing 1)
- Gstcd (glutathione S-transferase, C-terminal domain containing)
- Ccl20 (C-C motif chemokine ligand 20)
- Vps4b (vacuolar protein sorting 4 homolog B)
- Tmem230 (transmembrane protein 230)
- Usp14 (ubiquitin specific peptidase 14)
- Csn1s2b (casein alpha s2-like B)
- Tti1 (TELO2 interacting protein 1)
- Ywhae (tyrosine 3-monooxygenase/tryptophan 5-monooxygenase activation protein, epsilon)
- Lrrc8d (leucine rich repeat containing 8 VRAC subunit D)
- Srsf11 (serine and arginine rich splicing factor 11)
- B3galnt2 (beta-1,3-N-acetylgalactosaminyltransferase 2)
- Bpnt2 (3'(2'), 5'-bisphosphate nucleotidase 2)
- Vps37b (VPS37B subunit of ESCRT-I)
- Pik3cb (phosphatidylinositol-4,5-bisphosphate 3-kinase, catalytic subunit beta)
- Agpat5 (1-acylglycerol-3-phosphate O-acyltransferase 5)
- Strn3 (striatin 3)
- Ccna2 (cyclin A2)
- Zbtb14 (zinc finger and BTB domain containing 14)
- Dpysl2 (dihydropyrimidinase-like 2)
- Aff4 (ALF transcription elongation factor 4)
- Adgrl2 (adhesion G protein-coupled receptor L2)
- Ube2d3 (ubiquitin-conjugating enzyme E2D 3)
- Gask1b (golgi associated kinase 1B)
- Zbtb1 (zinc finger and BTB domain containing 1)
- Tanc2 (tetratricopeptide repeat, ankyrin repeat and coiled-coil containing 2)
- Rpusd2 (RNA pseudouridine synthase domain containing 2)

Predicted targets, score 90 to 100 (30):
Adamts4 Adss2 Azin1 Baz1b Bhlhe22 Brcc3 C9h2orf69 Cmbl Eif4e Eny2 Galk2 Gc Gnpda1 Golph3 Gtpbp10 Klhl9 Lmtk2 Mapt Mllt1 Mme Nfe2l2 Nudcd2 Slc35a3 Slitrk4 Snrnp40
Snx27 Tbpl1 Tent4a Tinag Tmtc3

microRNA: rno-miR-32-3p
